# FAM76B

Organism: Homo sapiens
Source: Harmonizome dataset Pathway Commons Protein-Protein Interactions
Set type: interacting protein
Association: protein-protein associations from low-throughput or high-throughput protein-protein interaction data
Measurement: association by data aggregation

family with sequence similarity 76, member B.  (NCBI Entrez Gene Database, 143684)

Genes (8):
- ELAVL1 (ELAV like RNA binding protein 1)
- KRTAP4-12 (keratin associated protein 4-12)
- NEDD8 (NEDD8 ubiquitin like modifier)
- PRMT5 (protein arginine methyltransferase 5)
- SRPK1 (SRSF protein kinase 1)
- SRPK2 (SRSF protein kinase 2)
- SUMO1 (small ubiquitin like modifier 1)
- UBC (ubiquitin C)

Link: http://www.ncbi.nlm.nih.gov/gene/143684
